microRNA set: mannosyltransferase complex (GO:0031501)
Species: Homo sapiens
Database: miEAA, GO Annotations indirect mature

microRNAs (7):
- hsa-miR-3159
- hsa-miR-4740-3p
- hsa-miR-552-3p
- hsa-miR-615-3p
- hsa-miR-6504-3p
- hsa-miR-6778-3p
- hsa-miR-7151-3p
